# S-methylmethionine transport

Organism: Escherichia coli K-12
Source: Gene Ontology annotations
Aspect: biological process
Evidence codes: IMP mutant phenotype

The directed movement of S-methylmethionine into, out of or within a cell, or between cells, by means of some agent such as a transporter or pore.

Genes annotated directly (1):
- mmuP (S-methyl-L-methionine transporter): acts upstream of or within, IMP PMID:9882684

Identifier: GO:0015806
Parent terms: is a modified amino acid transport; is a sulfur compound transport
